seedling
Homo sapiens, Harmonizome dataset TISSUES Experimental Tissue Protein Expression Evidence Scores

The embryonic product of the germination of a seed. The young shoot and root axis. (BRENDA Tissue and Enzyme Source Ontology, BTO_0001228)

Set type: tissue
Association: protein-tissue associations by integrating evidence from experimental studies
Measurement: association by data aggregation

Genes (109):
TMSB4XP8 TMSB4X SERPINE2 RTN4 PGAM4 PTX3 RPL39 RPS15A NPM1 RPL41 LDHA RPL36A EEF2 SERPINE1 CCL2 RPL34 RPL32 RPL30 POSTN TGFBI RPL27A PGAM1 EML6 RPLP1 RPLP0
NUP210L CCN2 RPS13 RPS11 RPS16 HSPA8 RPS7 RPS6 RPS5 RPS9 RPS8 RPL28 RPL24 RPL27 RPL23 COL3A1 HSPA5 RPS27A RPS15 RPS19 RPS18 SNX22 VIM COL1A1 RPS26P6
RPL17 RPL11 PLEKHA7 SRPX TPT1 CALM2 RPS28 RPS29 SNX32 CKAP4 OAZ1 RPL8 RPL9 RPL6 RPL4 RPL5 RACK1 RPS23 RPS25 RPS24 ENO1 RPL17P9 RPL18A MGP TIMP1
TUBA1A YBX1 UBA52 COL1A2 RPL37A RPS26 FTH1 S100A11 RHOA RBFOX2 RPL37 P4HB MYL6 LGALS1 FN1 EIF1 RPS3A KIF23 CD63 SPARC EFEMP1 ANXA5 S100A10 B2M IGFBP7
H2AZ1 TMSB10 MYL12A MMP1 FSTL1 UBB UBC ANXA1 MYL6B
